Organism: Homo sapiens
Source: DSigDB
Evidence: Therapeutic Target Database

Inhibitor (4):
- DRD4 (dopamine receptor D4)
- DRD5 (dopamine receptor D5)
- DRD1 (dopamine receptor D1)
- DRD3 (dopamine receptor D3)

Compound: CHEMBL364565
